Disease: dystonia 9
Species: Xenopus laevis
Database: Alliance of Genome Resources disease annotations
Description: A dystonia that is characterized by paroxysmal choreoathetosis and progressive spastic paraplegia, with episodes often precipitated by alcohol, fatigue, or emotional stress, and that has material basis in autosomal dominant inheritance of heterozygous mutation in the solute carrier family 2 member 1 (SLC2A1) gene on chromosome 1p34.
Identifier: DOID:0090044
Synonyms: DYT9; episodic choreoathetosis/spasticity; kinesigenic choreoathetosis with episodic ataxia and spasticity; paroxysmal choreoathetosis with episodic ataxia; paroxysmal choreoathetosis with spasticity
Parent terms: is a autosomal dominant disease; is a glucose transporter type 1 deficiency syndrome; is a dystonia; is a Muscle Spasticity
Evidence codes: IEA electronic annotation

Associated genes (2):
- slc2a1.L (solute carrier family 2 (facilitated glucose transporter), member 1 L homeolog): implicated via orthology, IEA based on SLC2A1 (Hsa)
- slc2a1.S (solute carrier family 2 (facilitated glucose transporter), member 1 S homeolog): implicated via orthology, IEA based on SLC2A1 (Hsa)
